Pathway: CD40 CD40L signaling
Species: Rattus norvegicus
Database: NCI-Nature Pathway Interaction Database, Enrichment Map gene sets
Note: members projected from human orthologs

Genes (33):
Cblb, Nfkbia, Jak3, Birc3, Mapk11, Map3k1, Pik3cb, Fcamr, Jun, Pik3cg, Mapk8, Birc2, Rela, Myc, Map2k4, Mapk10, C4bpa, Mapk9, Pik3r6, Traf6, Pik3r1, Mapk14, Stat5a, Tdp2, Il4,
Cd40, Traf3, Map3k14, Traf2, Bcl2l1, Cd40lg, Nfkb1, Akt1
